Set: PHAR(WBbt:0004365)
Species: Caenorhabditis elegans
Database: WormEnrichr library Anatomic Associations WormBase 2018
Set type: genes associated with an anatomical structure

Genes (92):
nphp-1, ncr-1, dop-5, pdf-2, coq-8, tub-1, nlp-14, dmsr-1, flp-4, unc-103, mapk-15, arl-6, myrf-1, ceh-14, Y55D5A.1, sid-3, gpa-6, sgk-1, srh-74, hlh-29, srd-16, rgs-3, lite-1, che-7, dop-6,
C33A12.4, R102.2, nlp-7, dyf-3, dyf-11, ocr-2, eat-4, lin-11, ser-3, mir-124, gcy-12, odr-4, tmc-1, odr-8, npr-5, peli-1, sra-39, trpa-1, acc-2, pdfr-1, egl-43, srh-18, gpa-1, arl-13, ift-81,
ceh-19, tbb-4, nekl-1, fut-1, gpa-13, pnc-1, djr-1.2, K07C11.10, dkf-1, osm-3, pkc-1, kqt-3, osm-9, cnx-1, mks-5, pdf-1, ida-1, ncs-1, gpa-3, clhm-1, tax-6, gpa-2, srp-2, jbts-14, unc-9,
bra-1, npr-1, gpa-14, snai-1, srab-20, gcy-17, flp-15, inx-19, maph-9, gpa-15, inx-13, amx-1, nphp-4, goa-1, srb-6, osm-10, che-2
